Organism: Homo sapiens
Source: ChEA3 tissue library, brain
Content: genes co-expressed with the factor in samples of this tissue

Co-expressed genes (300):
YBX1P8, UBE2V1P5, RP11-248C1.4, RP11-753E22.3, GPHB5, TRAF5, MIX23P5, RP11-720N19.1, RP11-449L13.2, CFAP141, AKR1B1P1, AKR1B1P2, RP11-696L21.2, RP3-452M16.1, ITPRIP, ATP6V1G1P4, ZNF572, MARCKS, RP11-270B14.1, SFTA3, SUGT1, RP11-349G13.3, DUSP6, GGTLC4P, GGTLC1,
KRT28, CMTR2, ABCC9, DDX6P1, RDH16, CPB2, RP11-214K3.5, PON2, STK32A, IGDCC4, EFHC1, ABC12-47964100C23.1, SGCE, ZNF812P, REEP3, RPL17P19, ATP5F1AP10, SRSF6, TRDN, MYO5BP1, RNF139, TSPYL3, SLFN11, VNN3P, EIF4A2P2,
CA13, ACSM2B, NECTIN4, SLC12A8, CYSLTR2, RP11-211A18.2, NKX2-1, RP11-10A2.1, CAB39P1, ABCA1, PPP1CB, ASB4, MTND2P19, ARHGAP15, RP11-107P7.6, UBE2Q2P10, LDHAL6CP, HSPE1P27, XX-CR54.1, CGRRF1, IQCF3, ZNF234, PTEN, NBPF14, ANKRD20A19P,
RND3, PDZRN4, PIBF1, ETNK1, XBP1P1, FAM106A, MCOLN2, LCLAT1, NEB, TEX35, RP11-460G11.2, HTN3, SSX2B, MCTP2, TICAM2, CSNK1A1, LEPROT, RP11-153M7.3, RP11-203I2.2, RP11-308N19.5, AC078899.4, ZFP30, ZNF18, RP11-12D24.6, PRR4,
TMEM243, OR8B9P, TOR1AIP2, SLC22A16, IARS2P1, DTWD1, THAP6, NHSL1, RSPRY1, RP11-95I19.1, SSR1, CD300LB, JKAMP, EFCAB3, SNRPGP10, RP11-79D8.2, NFYA, SYCP1, SLITRK2, AP002962.1, TIMCCP1, EPPIN, GALR1, CTPS2, ADGRE2,
FYB2, CARF, AFTPH, ACSM2A, TMPRSS11GP, REXO1L1P, MBIP, MAF, AL365202.1, ZNF546, HMGB1P47, RP11-420B22.2, GADL1, LECT2, NUP155, RP11-43D4.2, ABC9-43961700F1.1, ANKRD10, TCF23, C6orf163, GGTLC3, KCNE1, RP4-635E18.9, SRIP3, TMPRSS11CP,
DCAF13P1, ATP10B, PPP1R26P1, LILRB4, SLED1, AC067940.1, RP11-241F15.10, RP11-453N18.1, MMS22L, ZNF492, KRT12, MORF4L1, GIN1, LTBP1, ZBP1, MTCO3P9, RFFL, PDE6A, TAS2R63P, RP11-124G5.2, GSG1, CTD-2010I16.1, DPYD, COX7CP1, FOXL2NB,
AK9, TECRL, HNRNPA3P9, VGLL3, RP11-793H13.12, CLEC17A, CTCFL, HTRA4, RP11-156P1.2, DDAH1, GCSAML, ST8SIA4, RIN2, HYAL4, SUCO, SLFN12L, TOX, AADACL3, MED28P8, AHCYP2, TMEM33, LLPH, PGAM1P9, RP11-511H9.3, LINC02898,
AKR1B15, NPAP1, IYD, STMN1, CAPZA1, CALM2, NUP35, RP11-393I2.2, ETV4, ACSM6, PARP15, RYK, TMEM236, FMO5, RP11-325E5.4, TMEM105, ANKRD45, KCNA7, CBX3P3, ZNF252P, IL12RB2, CRACR2A, RP11-226E21.4, ATP6V0E1P2, VN1R1,
ZNF292, ZNF260, RP11-586E1.1, GLIPR1L1, XRRA1, FAM117B, TMEM182, ASZ1, ACTR3C, CTA-331F8.1, ERO1A, CIROZ, CRISPLD2, RP11-490K7.4, GTF2IP7, CDC42BPA, ANKLE1, ZNF621, F2RL3, TPH2, GLIPR1L2, PATE4, USP4, ZDHHC8BP, CDH6,
EXOC3L2, NOL8, TMC2, NIPSNAP3A, RP11-244E17.1, AC063976.7, RP4-633I8.3, GOLT1B, WFDC11, RPL23AP23, APOL4, CTD-2583A14.1, ZFX, RP1-76C18.1, ACRV1, SLC34A2, RPS4XP5, POTEC, ADAMTS3, STT3A, MB21D2, ESR2, OLA1P3, CCDC163, GGNBP1,
KDM5B, RP11-690C23.5, RBM43, RP11-749H20.3, HSD17B2, CYP1A2, PCDHGA8, GGT2P, PRRG4, CORIN, KIR3DX1, GPR83, TMEM40, ZNF691, AC009961.5, SRGAP2, TM4SF20, MTND4P33, FADS2B, RUNX1, CLLU1, KRT8P41, ADRB3, PLA2G7, PINLYP

Transcription factor: WT1 (WT1 transcription factor)
